Organism: Mus musculus
Source: Mouse Genome Informatics, Mammalian Phenotype annotations of single-gene genotypes

Genes whose perturbation gives this phenotype (6):
- Gdi1 (GDP dissociation inhibitor 1): Gdi1<tm1Toni>/Y PMID:18829665
- Kcnj6 (potassium inwardly-rectifying channel, subfamily J, member 6): Kcnj6<wv>/Kcnj6<wv> PMID:6127146
- St3gal5 (ST3 beta-galactoside alpha-2,3-sialyltransferase 5): St3gal5<tm1Skoz>/St3gal5<tm1Skoz> PMID:16115873
- Slc1a3 (solute carrier family 1 (glial high affinity glutamate transporter), member 3): Slc1a3<tm1Kta>/Slc1a3<tm1Kta> PMID:11102482
- Sstr2 (somatostatin receptor 2): Sstr2<tm1Pce>/Sstr2<tm1Pce> PMID:12752788
- Rora (RAR-related orphan receptor alpha): Rora<sg>/Rora<sg> PMID:6127146

Further genes annotated to more specific terms (8):
- Adgrl1 (adhesion G protein-coupled receptor L1)
- Mapk8ip2 (mitogen-activated protein kinase 8 interacting protein 2)
- Nos1 (nitric oxide synthase 1, neuronal)
- Nrxn1 (neurexin I)
- Slc17a8 (solute carrier family 17 (sodium-dependent inorganic phosphate cotransporter), member 8)
- Snap25 (synaptosomal-associated protein 25)
- Sstr1 (somatostatin receptor 1)
- Tafa5 (TAFA chemokine like family member 5)

Phenotype: abnormal synaptic glutamate release
aberrant secretion across synapses of the major excitatory neurotransmitter of the central nervous system (CNS), which acts through both ligand gated ion channels (ionotropic receptors) and G protein-coupled (metabotropic) receptors
Identifier: MP:0004494
Parent terms: is a abnormal neurotransmitter secretion
Child terms with annotated genes: decreased synaptic glutamate release (9)
